microRNA set: negative regulation of lncRNA transcription (GO:0140744)
Species: Mus musculus
Database: miEAA, GO Annotations indirect mature

microRNAs (3):
mmu-miR-136-5p, mmu-miR-17-5p, mmu-miR-30e-5p
